GO term: GU repeat RNA binding
Species: Drosophila melanogaster
Database: Gene Ontology annotations
Description: Binding to an RNA molecule containing GU repeats.
Identifier: GO:1990605
Parent terms: is a RNA binding
Aspect: molecular function
Evidence codes: IDA direct assay

Genes annotated directly (1):
- TBPH (TAR DNA-binding protein-43 homolog): enables, IDA PMID:15826655
